# FAM170A (family with sequence similarity 170 member A)

Organism: Homo sapiens
Source: ChEA3 tissue library, brain
Content: genes co-expressed with the factor in samples of this tissue

Co-expressed genes (300):
RP11-135M8__A.1, OR7E160P, AP000647.3, NIFKP9, RP11-261C10.8, GPRC6A, ASNSP3, DDX11L8, RP11-747H12.3, FMO1, RPL23AP28, PGLYRP3, RP11-598D12.5, RP11-502M1.1, ROBO2P1, RPL30P1, AGGF1P7, TRBV7-8, FAM209A, OR9Q2, RP11-14J7.1, RP11-536P16.8, CRIPTOP1, OR4N5, OR5L1,
FTH1P6, CDY12P, CDY13P, OR51H2P, SIGLEC26P, RP11-812E19.12, MEMO1P5, RP5-1051D14.2, TRAV28, IGHV3-29, RP11-693I21.1, OR5A2, RP11-12D5.4, RP11-280K24.6, KRTAP21-1, OR10G5P, GU182351.10, OR4A43P, AC009237.6, IGHV3-76, OR2P1P, PIGQP1, AC008984.7, CTD-2351A8.1, AC092601.1,
RP11-534P19.1, IGLVI-20, OR51C4P, AC087651.1, RP11-654C22.1, RP11-339A11.3, IGLVIV-66-1, AC090955.5, RPL18AP17, AARS1P1, RP11-358N4.5, OR6U2P, IGHVII-22-1, TRAV34, CYP3A137P, OR8A3P, RP11-632K21.7, S100A7P3, AC006390.4, RP11-639F1.1, SLC20A1P2, TRBV17, FAM166AP2, USP9YP11, CDY11P,
RP11-539D10.1, IGHD3OR15-3A, IGHD3OR15-3B, RP11-419N10.6, OR51A2, SPTLC1P2, MAGEB6B, IGKV1-32, RP11-37O16.8, MRPL57P1, RP1-20N18.4, IGHV3-30-2, RP11-598G2.1, LLNLF-191E4.2, OR5B15P, POM121L12, GS1-466O4.2, GEMIN2P1, RP11-643N23.1, COX6CP18, RP11-480G3.1, IGFL1P2, AC006133.7, OR1M4P, RP11-428F18.2,
RP11-74M13.3, IGLVVI-25-1, TSPY12P, RP11-361F19.1, TRBV5-5, RP11-428G5.4, RP11-62L10.1, CDY8P, IGLJ5, OR6N2, RP11-432M8.14, IGLV3-26, IGHVII-26-2, RP11-499P1.1, TRBV1, OR4A9P, CTD-2206N4.5, RP11-432M8.7, SLC20A1P3, CDY2B, RP11-80F22.16, DUX4L8, DUSP21, RP5-1125M8.3, OR4K13,
RP5-1014O16.9, LL22NC03-24A12.8, IGHV3-25, DUX4L1, DUX4L2, DUX4L3, DUX4L5, DUX4L6, OR8U3, RP11-397D21.1, RP11-989E6.1, BNIP3P2, IGKV2D-26, RP11-323K10.1, TRAJ44, IGHV3-54, RP11-169E6.3, DASS-397D15.5, RP4-562D20.2, RAB9AP1, RAB9AP3, DUX4L12, OR2AS2P, CT476828.1, CT476828.10,
CT476828.12, CT476828.13, CT476828.14, CT476828.16, CT476828.17, CT476828.18, CT476828.19, CT476828.2, CT476828.23, CT476828.24, CT476828.25, CT476828.3, CT476828.4, CT476828.6, CT476828.9, VN1R64P, MTND1P7, IGHVIII-5-1, RARRES2P7, IGKV3D-31, IGKV3-25, IGHV1-17, DUX4L31, KRT19P6, IGKV1D-32,
RP4-775C13.3, PUDPP3, ELOCP24, IGHV1-12, USP9YP18, RP11-373F14.1, MTND1P31, RP11-170L3.7, RP11-485B17.3, RP11-290L1.6, IGLV3-2, AC010141.6, PIEZO1P1, RP11-373F14.2, RP4-576H24.5, IGHV1OR15-9, TRBJ1-4, RCC2P2, RP11-105L10.1, RP13-77O11.12, RP1-142O9.2, ELOCP17, RP11-232A1.2, IGKV1-35, RP1-43O17.2,
OR5T1, RP11-561G1.3, RP1-139G21.4, IGHVIII-76-1, RP11-429G17.2, IGKV1-22, RP11-1325J9.1, RP11-48L13.1, KLF3P2, IGHVII-53-1, RP1-93L7.4, IGKV2D-36, RP1-300I2.3, RP11-492L8.1, AC017019.1, RP11-134N8.2, RP5-1004I9.2, CRPP1, RP11-485B17.5, GU182338.2, AC000111.5, RP11-944L7.6, CH17-60O17.6, RP11-340I6.11, GRAMD4P1,
RP11-109F19.1, IGKV2-14, RP11-133L14.2, MRPS17P5, RP5-862K6.4, RPL37P21, RP11-1081L13.5, RP11-12D5.6, RP11-404F10.5, PPBPP1, PRELID3BP2, KRTAP19-2, RPL23AP54, OR4X7P, GU182357.5, RP11-344N17.13, GU182357.6, RP11-388E23.4, RP11-575N15.1, REXO1L5P, TRIM60P8Y, ELK1P1, SNRPEP8, KRTAP13-3, IGHV3-50,
AC007967.4, IGHVII-15-1, USP9YP17, RP5-964H19.4, RPL35AP12, AP000351.4, RP1-249C1.1, KRTAP9-11P, OR4K4P, KRTAP9-10P, ZNF736P3Y, RP11-359P18.2, CYP4A44P, RP11-656A10.1, AC005626.3, CTC-394G3.2, IGKV2D-18, RBMY1KP, RP11-221H10.1, GS1-115M3.4, ZNF736P4Y, IGKV1OR2-11, IGKV1OR2-9, IGHV1OR16-4, RP11-813B8.2,
RP11-552J9.13, GSTA12P, DAZ3, HPRT1P1, AC006445.1, RP11-118E9.1, ELOCP11, ELOCP16, RP11-468N14.1, RP11-313I2.6, RP11-483E23.10, RP11-1281K21.10, KRTAP4-2, IGLVI-68, RPL7AP13, CH17-60O17.4, RPS28P8, LCE3B, RP11-632K21.6, RP11-539E17.3, IGHVII-49-1, IGKV3D-34, OR8U8, MRPS18BP1, RP11-417P24.1
